negative regulation of immune system process
Homo sapiens, Harmonizome dataset GO Biological Process Annotations 2025

Any process that stops, prevents, or reduces the frequency, rate, or extent of an immune system process. (Gene Ontology, GO_0002683)

Link: http://amigo.geneontology.org/amigo/term/GO:0002683
Set type: biological process
Association: gene-biological process associations from curated gene annotations
Measurement: association by literature curation

Genes (54):
- ACOD1 (aconitate decarboxylase 1)
- ADTRP (androgen dependent TFPI regulating protein)
- AMBP (alpha-1-microglobulin/bikunin precursor)
- BPIFB1 (BPI fold containing family B member 1)
- C9orf72 (C9orf72-SMCR8 complex subunit)
- CACTIN (cactin, spliceosome C complex subunit)
- CD200 (CD200 molecule)
- CLEC12A (C-type lectin domain family 12 member A)
- COL3A1 (collagen type III alpha 1 chain)
- DAB2IP (DAB2 interacting protein)
- FADD (Fas associated via death domain)
- FCGR2B (Fc gamma receptor IIb)
- FOXP3 (forkhead box P3)
- GPER1 (G protein-coupled estrogen receptor 1)
- GPR108 (G protein-coupled receptor 108)
- GPS2 (G protein pathway suppressor 2)
- HLA-G (major histocompatibility complex, class I, G)
- HMOX1 (heme oxygenase 1)
- HOXA7 (homeobox A7)
- IL17D (interleukin 17D)
- IRAK3 (interleukin 1 receptor associated kinase 3)
- ITCH (itchy E3 ubiquitin protein ligase)
- LGR4 (leucine rich repeat containing G protein-coupled receptor 4)
- LILRA2 (leukocyte immunoglobulin like receptor A2)
- LILRB2 (leukocyte immunoglobulin like receptor B2)
- LILRB4 (leukocyte immunoglobulin like receptor B4)
- LRRC14 (leucine rich repeat containing 14)
- LYN (LYN proto-oncogene, Src family tyrosine kinase)
- MFHAS1 (multifunctional ROCO family signaling regulator 1)
- NFKBIL1 (NFKB inhibitor like 1)
- NLRP2B (NLR family pyrin domain containing 2B)
- NR1D1 (nuclear receptor subfamily 1 group D member 1)
- OTUD4 (OTU deubiquitinase 4)
- PDCD1 (programmed cell death 1)
- RAB7B (RAB7B, member RAS oncogene family)
- RNF115 (ring finger protein 115)
- RNF39 (ring finger protein 39)
- SMCR8 (SMCR8-C9orf72 complex subunit)
- SMPDL3B (sphingomyelin phosphodiesterase acid like 3B)
- SOX9 (SRY-box transcription factor 9)
- SPINK5 (serine peptidase inhibitor Kazal type 5)
- SQSTM1 (sequestosome 1)
- TARBP2 (TARBP2 subunit of RISC loading complex)
- TAX1BP1 (Tax1 binding protein 1)
- TLR6 (toll like receptor 6)
- TMED7-TICAM2 (TMED7-TICAM2 readthrough)
- TNFAIP3 (TNF alpha induced protein 3)
- TREM2 (triggering receptor expressed on myeloid cells 2)
- TRIM32 (tripartite motif containing 32)
- TSC22D3 (TSC22 domain family member 3)
- TSPAN6 (tetraspanin 6)
- TYRO3 (TYRO3 protein tyrosine kinase)
- WDR41 (WD repeat domain 41)
- YWHAE (tyrosine 3-monooxygenase/tryptophan 5-monooxygenase activation protein epsilon)
